# regulation of axon extension involved in axon guidance

Organism: Danio rerio
Source: Gene Ontology annotations
Aspect: biological process
Evidence codes: IGI genetic interaction; IMP mutant phenotype

Any process that modulates the frequency, rate or extent of axon extension involved in axon guidance.

Genes annotated directly (3):
- smn1 (survival of motor neuron 1, telomeric): acts upstream of or within, IGI with ZFIN:ZDB-MRPHLNO-051026-3, ZFIN:ZDB-MRPHLNO-170323-1 PMID:28132687; IMP PMID:28132687
- ncaldb (neurocalcin delta b): acts upstream of or within, IGI with ZFIN:ZDB-MRPHLNO-051026-3, ZFIN:ZDB-MRPHLNO-170323-1 PMID:28132687
- wnt4 (wingless-type MMTV integration site family, member 4): acts upstream of or within, IGI with ZFIN:ZDB-MRPHLNO-080515-3, ZFIN:ZDB-MRPHLNO-131125-7 PMID:23749482; IGI with ZFIN:ZDB-MRPHLNO-080515-3, ZFIN:ZDB-MRPHLNO-131204-1 PMID:23749482; IMP PMID:23749482

Further genes annotated to more specific terms (1):
- dscamb (DS cell adhesion molecule b)

Identifier: GO:0048841
Parent terms: is a regulation of axon extension
Regulates: regulates axon extension involved in axon guidance
Child terms with annotated genes: positive regulation of axon extension involved in axon guidance (1)
